Organism: Homo sapiens
Source: Probes & Drugs

Targets (6):
- PLAU (plasminogen activator, urokinase): inhibitor; biochemical pActivity 7.7
- PLAUR (plasminogen activator, urokinase receptor): biochemical pActivity 7.6
- PLG (plasminogen): biochemical pActivity 6.12
- PRSS1 (serine protease 1): biochemical pActivity 7.66
- TMPRSS11D (transmembrane serine protease 11D): biochemical pActivity 7.11
- F2 (coagulation factor II, thrombin): biochemical pActivity 4.85

Compound: PMID18163548C4
